Organism: Canis lupus familiaris
Source: Gene Ontology annotations
Aspect: biological process
Evidence codes: IEA electronic annotation

Genes annotated directly: involved in, IEA (11):
EDN1, EDN2, A0A8I3NAA7, ADRA2B, EDN3, AGTR1, ADRA1B, ADRA2A, HTR1A, ADRA1A, ADRA2C

Further genes annotated to more specific terms (20):
- AVP (arginine vasopressin)
- CALHM5 (calcium homeostasis modulator family member 5)
- F2R (coagulation factor II thrombin receptor)
- ADRA1D (adrenoceptor alpha 1D)
- AVPR2 (arginine vasopressin receptor 2)
- HRH2 (histamine receptor H2)
- DOCK4 (dedicator of cytokinesis 4)
- ITGA4 (integrin subunit alpha 4)
- OXGR1 (oxoglutarate receptor 1)
- AVPR1B (arginine vasopressin receptor 1B)
- AVPR1A (arginine vasopressin receptor 1A)
- FGB (fibrinogen beta chain)
- ITGA9 (integrin subunit alpha 9)
- SVEP1 (sushi, von Willebrand factor type A, EGF and pentraxin domain containing 1)
- TBXA2R (thromboxane A2 receptor)
- BMPR2 (bone morphogenetic protein receptor type 2)
- DOCK5 (dedicator of cytokinesis 5)
- FGG (fibrinogen gamma chain)
- HRH1 (histamine receptor H1)
- OXTR (oxytocin receptor)

GO term: regulation of vasoconstriction
Any process that modulates the frequency, rate or extent of reductions in the diameter of blood vessels.
Identifier: GO:0019229
Parent terms: is a blood vessel diameter maintenance; is a regulation of blood circulation
Regulates: regulates vasoconstriction
Child terms with annotated genes: regulation of vascular associated smooth muscle contraction (4); negative regulation of vasoconstriction (6); positive regulation of vasoconstriction (13)
